Transcription factor: ZNF3 (zinc finger protein 3)
Species: Homo sapiens
Database: ChEA3 tissue library, other lower GI
Content: genes co-expressed with the factor in samples of this tissue

Co-expressed genes (300):
TMA7, TBCA, EIF3CL, PET100, ATP5MF, CTC-260F20.3, UQCRQ, PDAP1, RPS19, RBM34, ATP5MJ, NDUFA3, ELOB, NDUFA2, KNOP1, C2orf68, POLR2L, ATP5IF1, NDUFS5, LDLRAD2, BLOC1S1, TRAPPC5, NDUFV3, PHPT1, ZNHIT1,
TMA16, FKBP2, DDX27, GADD45GIP1, UQCR10, RPS28, NDUFB2, RPS15, DPM3, TIMM8B, KRTCAP2, PFDN2, PDCD11, MRPS21, RPL38, OST4, RPL36AL, RAB13, MAPK9, EIF2S2, EIF4E2, POLR2J, SSR4, NDUFA13, PA2G4,
METTL26, RPL36, YIPF2, ATP5ME, COX6C, CCDC174, SYF2, NAA38, TMEM258, SERF2, ROMO1, COX7C, SELENOW, PSMD14, CIRSR, TMEM208, PNKP, NDUFC1, MRPL57, LSM7, COX6B1, SAP18, SCNM1, NDUFB8, COX5B,
TRMT112, MRPL52, COX7A2, VPS28, UQCR11, PDCD5, ATP5F1D, SNU13, POLR2I, INO80B, ABCF1, PFDN1, MRPL20, PFDN5, SNRPD3, RPS27L, COXFA4, RBM8A, APRT, NDUFAF3, HMOX2, H2AJ, EMX2, SNRPB2, CINP,
UBL5, OTUB1, ATP5MG, TIMM17B, RFXANK, FSAF1, NDUFS8, HMGB1P5, H4C3, IFT43, SRP14, BOLA2B, MRPL41, RPL27A, WDR70, RPS29, PSMC3, CHMP2A, NSRP1, UQCC2, TMCO1, XRCC1, SEM1, COX6A1, AC016739.2,
PARK7, NEDD8, C1orf35, COPE, COX7B, RPL23A, CDK11B, TIMM44, NSUN5, MRPS15, TOMM7, NME3, MESD, MIF, NDUFS6, BEX3, RNASEK-C17orf49, COX4I1, TCF25, DDT, FAU, NDUFB7, FAAP20, PTCD1, MRPL24,
S100A13, TMSB4XP4, NDUFA11, ATP6V1F, METRN, ID3, RBX1, SNRPD1, RPL37, PRPF6, U2AF1, RPS21, RPL34, CHCHD1, MYL6B, GTF2F1, ATP5MK, NDUFA1, POLR2F, SURF6, HNRNPM, TMEM223, AURKAIP1, NDUFB11, WBP4,
PHKG1, MRPS26, BANF1, SFI1, DGCR6, MRPS16, MICOS13, RNASEH2C, METAP2, MRPS12, SNRPA, RPL31, FRG1, EDF1, MRPL40, COPS7B, CFDP1, MSRB2, SNRNP27, TIMM13, EMC4, FMC1, NDUFA12, TCEAL9, COX14,
HSD17B10, SIVA1, C19orf53, RPL19, MRPL48, UXT, PSMG3, NDUFB9, BTF3, TECR, UBXN11, GNL3L, C11orf98, FAM133B, NR2C2AP, ATP5PF, TRAPPC1, EIF3J, COPS9, ATP5MC1, RPP21, UBA52, EMC3, TMEM256, PQBP1,
ZNRD2, SNRPD2, MRTO4, PSME1, COMMD4, STUB1, ZMAT2, RPL26L1, PTRHD1, ORAI2, NHP2, SCAND1, DPY30, ANAPC11, ARF5, TRAPPC2L, TOMM6, SEC11A, NRDE2, NUDC, RAD9A, C12orf43, SELENOH, PSMB6, NAA10,
TOMM5, PSMC1, NSUN5P2, SNRNP35, MRPL1, NAGK, MRPL55, C12orf57, NDUFV2, RPS9, SH3BGRL3, MZT2B, COX16, CIAO2B, NMT1, SPAG7, HSPB1, SNX22, COG8, COX17, CIAO3, PFDN6, NSA2, AHI1, MPG,
COPS6, CWC15, RSRC1, DPCD, SF3B6, PSMB1, TXNDC17, DKC1, MRPL33, FAM32A, MRPL27, CCDC12, DYNLRB1, NMRAL1, RPL11, CWF19L2, STRA13, HSPBP1, COX8A, MRPS33, GPATCH4, NELFE, RNASEK, H3-3A, LAMTOR2
